# negative regulation of insulin receptor signaling pathway

Organism: Sus scrofa
Source: Gene Ontology annotations
Aspect: biological process
Evidence codes: IBA biological aspect of ancestor; IDA direct assay; IEA electronic annotation; ISS sequence or structural similarity

Any process that stops, prevents, or reduces the frequency, rate or extent of insulin receptor signaling.

Genes annotated directly (5):
- GRB10 (growth factor receptor bound protein 10): involved in, IBA; IEA
- GRB14 (growth factor receptor bound protein 14): involved in, IBA; IEA
- LEP (leptin): involved in, IDA PMID:14677856
- PIP4K2A (phosphatidylinositol-5-phosphate 4-kinase type 2 alpha): involved in, IEA; ISS
- TNS2 (tensin 2): involved in, IBA; IEA

Genes annotated directly: involved in, IEA (17):
BLVRB CUL7 ENPP1 FBXW8 GSK3A INPP5K KANK1 MSTN NCK1 PID1 PIP4K2B PIP4K2C PRKCQ RBX1 RPS6KB1 SLC27A4 UCN2

Identifier: GO:0046627
Synonyms: down regulation of insulin receptor signaling pathway; down-regulation of insulin receptor signaling pathway; downregulation of insulin receptor signaling pathway; negative regulation of insulin receptor signalling pathway
Parent terms: is a negative regulation of signal transduction; is a regulation of insulin receptor signaling pathway; is a negative regulation of cellular response to insulin stimulus
Regulates: negatively regulates insulin receptor signaling pathway
